abnormal umbilical vein topology
Mus musculus, Mouse Genome Informatics, Mammalian Phenotype annotations of single-gene genotypes

abnormal position of the umbilical vein in relationship to other umbilical cord structures

Identifier: MP:0013985
Parent terms: is a abnormal umbilical vein morphology

Genes whose perturbation gives this phenotype (11):
- 1700067K01Rik (RIKEN cDNA 1700067K01 gene): 1700067K01Rik<tm2a(KOMP)Wtsi>/1700067K01Rik<tm2a(KOMP)Wtsi>
- Adcy9 (adenylate cyclase 9): Adcy9<tm1b(EUCOMM)Wtsi>/Adcy9<tm1b(EUCOMM)Wtsi>
- Atp11a (ATPase, class VI, type 11A): Atp11a<tm1a(KOMP)Wtsi>/Atp11a<tm1a(KOMP)Wtsi>
- B9d2 (B9 protein domain 2): B9d2<tm1a(EUCOMM)Wtsi>/B9d2<tm1a(EUCOMM)Wtsi>
- Brd2 (bromodomain containing 2): Brd2<em1(IMPC)Wtsi>/Brd2<em1(IMPC)Wtsi>
- Cert1 (ceramide transporter 1): Cert1<tm1a(KOMP)Wtsi>/Cert1<tm1a(KOMP)Wtsi>
- Gm5544 (predicted gene 5544): Gm5544<tm1a(KOMP)Wtsi>/Gm5544<tm1a(KOMP)Wtsi>
- H13 (histocompatibility 13): H13<tm1b(KOMP)Wtsi>/H13<tm1b(KOMP)Wtsi>
- Rpgrip1l (Rpgrip1-like): Rpgrip1l<tm1a(EUCOMM)Wtsi>/Rpgrip1l<tm1a(EUCOMM)Wtsi>
- Tcf7l2 (transcription factor 7 like 2, T cell specific, HMG box): Tcf7l2<tm1a(EUCOMM)Wtsi>/Tcf7l2<tm1a(EUCOMM)Wtsi>
- Xpnpep1 (X-prolyl aminopeptidase (aminopeptidase P) 1, soluble): Xpnpep1<tm1a(KOMP)Wtsi>/Xpnpep1<tm1a(KOMP)Wtsi>
